# iron ion transport

Organism: Canis lupus familiaris
Source: Gene Ontology annotations
Aspect: biological process
Evidence codes: IBA biological aspect of ancestor; IEA electronic annotation; ISS sequence or structural similarity

The directed movement of iron (Fe) ions into, out of or within a cell, or between cells, by means of some agent such as a transporter or pore.

Genes annotated directly (5):
- A0A8I3MXD9: involved in, IEA; IBA
- FTH1 (ferritin heavy chain 1): involved in, IEA; IBA
- LOC119877428 (ferritin heavy chain-like): involved in, IEA; IBA
- LTF (lactotransferrin): involved in, IBA; IEA
- SLC11A1 (solute carrier family 11 member 1): involved in, IEA; ISS

Genes annotated directly: involved in, IEA (21):
A0A8I3NVC2, A0A8I3NVK3, A0A8I3P3K6, A0A8I3P4S2, A0A8I3PJ77, A0A8I3S221, CP, CPHL1, FTL, HEPH, HEPHL1, LOC102154317, LOC119868428, LOC119878918, LOC477072, LOC484507, LOC608550, MELTF, SLC11A2, SLC41A2, TFRC

Further genes annotated to more specific terms (23):
QTRT1, ARHGAP1, MCOLN1, REP15, FLVCR1, TFR2, SLC25A28, ABCB7, LMTK2, SLC48A1, ABCB6, MCOLN2, A0A8I3PXB4, SLC40A1, CLTC, FLVCR2, ABCC5, LCN2, SCARA5, B2M, SLC46A1, SLC25A37, SLC39A8

Identifier: GO:0006826
Synonyms: iron transport
Parent terms: is a transition metal ion transport
Child terms with annotated genes: iron import into cell (3); transferrin transport (8); iron ion transmembrane transport (13); iron coordination entity transport (8)
